Synthesis, secretion, and deacylation of Ghrelin
Homo sapiens, Harmonizome dataset Reactome Pathways 2024

Link: https://reactome.org/PathwayBrowser/#/R-HSA-422085
Set type: pathway
Association: protein-pathway associations from curated pathways
Measurement: association by literature curation

Genes (19):
- ACHE (acetylcholinesterase (Yt blood group))
- BCHE (butyrylcholinesterase)
- CRHR2 (corticotropin releasing hormone receptor 2)
- GCG (glucagon)
- GH1 (growth hormone 1)
- GHRL (ghrelin and obestatin prepropeptide)
- IGF1 (insulin like growth factor 1)
- INS (insulin)
- KLF4 (KLF transcription factor 4)
- LEP (leptin)
- MBOAT4 (membrane bound ghrelin O-acyltransferase MBOAT4)
- PCSK1 (proprotein convertase subtilisin/kexin type 1)
- PLA2G7 (phospholipase A2 group VII)
- SEC11A (SEC11 homolog A, signal peptidase complex subunit)
- SEC11C (SEC11 homolog C, signal peptidase complex subunit)
- SPCS1 (signal peptidase complex subunit 1)
- SPCS2 (signal peptidase complex subunit 2)
- SPCS3 (signal peptidase complex subunit 3)
- UCN (urocortin)
